ZNF814 (zinc finger protein 814)
Homo sapiens, ChEA3 tissue library, pancreas

Content: genes co-expressed with the factor in samples of this tissue

Co-expressed genes (300):
TBC1D8B ADAMTSL3 ZNF383 NRDE2 SCAND2P ODF2L NOPCHAP1 RPAP2 KIAA1328 BLOC1S6 ZSCAN30 ZNF713 MIPOL1 GABPB2 SFT2D2 BAZ2B USP8 INTU ATP9B MPV17L FCAR KPNA5 CATSPER2 FAM227A FAM228B
N4BP2L2 ZBTB8A ZNF37BP ASTN2 ZNF233 FBXO15 CFLAR ZNF26 ZNF891 ZNF665 ZNF8 FRK C2orf92 TMEM45A TMEM212 C5AR2 IGHVII-30-43 SULT1B1 RILPL1 SLFN12L MAB21L3 ZNF785 PCDHGA8 ZNF587 MORC4
ZNF506 ZNF791 TSLIG3C HINFP FCRL5 EFCAB6 ORC4 ZNF829 ZNF793 GTF2IRD2 ZNF556 ADAM32 USHBP1 ZNF101 AKAP9 EFHC1 SZT2 C3orf62 SLC35E3 MYLK3 LRRC57 GSG1 SLC26A8 GK5 ASB3
RP3-449O17.1 ZNF37A ZNF611 CTC-281F24.3 MROH7 AGO3 RP11-526A4.1 OPA3 ZNF7 AC005086.2 AC156455.2 AC004824.1 AC004824.2 TMEM266 RP11-229P13.2 ZNF440 SPN EPB41L4A EP400P1 HERC2P9 CTB-159G17.3 LINC02210 XPNPEP3 LRIG2 CROCCP3
TSPAN10 CCDC169 SLC9A4 CCDC122 ZNF471 ZNF70 SEPTIN7P2 ZNF280D PEAK1 AC017081.1 AC017081.3 FBXW12 NBPF9 RP11-749H20.3 AC009060.1 LCLAT1 CFAP74 ADGRD2 CCDC144BP AF111168.1 AP002962.1 FAM241A CCDC90B SLC71A3P ZNF765
SPTLC3 ANKS3 SLC2A11 DNASE1 ANKRD36B TMEM182 C4orf36 SFXN2 ZBTB8B PEX26 TRIM52 ZNF347 CNKSR3 HTN1 IL12RB1 TRIM73 STRC ZNF789 NUBPL VPS13B FSIP2 ZNF154 STAG3L2 ZNF605 ZNF382
CCDC200 TCF23 LDHAL6CP INPP5B AC093826.1 AL354822.1 CYP3A5 RPS6KA5 POLR2J3 REL YIPF4 NECTIN4-AS1 NANOG ANKRD36 CLK3 POU5F2 NAIP GOLGA2P5 CHST12 CTD-2583A14.11 RASEF OR7D2 CASP16P SPDYE10 ZNF224
RP11-252A24.2 ENOSF1 SHPRH PDE6A NKTR CICP27 EPPIN CA5A ELMOD3 CATSPERG CCDC30 TBC1D32 OPHN1 MRPS17P1 RP11-454F8.2 KIF6 ZNF875 CFAP97D1 RAD51D SAG ZNF527 CRYBB2P1 ZNF283 DNAAF1 PGM5P2
AP4S1 HTR3B MDM4 TMEM106A KCTD19 AC073333.1 CYSLTR1 GPR82 UBE2Q2P1 GOLGB1 ACSF3 WDR73 FAM221A ZC3H12D BORCS8 DFFB MORN3 XKR9 NIBAN3 RNF115 AC092933.4 RNPC3 LUC7L INSL6 GFOD2
SPDYE16 YWHAQP5 ASPA ZNF169 COLEC12 AC073065.3 AL691477.1 TCF25 RP11-111M22.2 IQCF3 MRNIP RP1-76C18.1 SCAI STAG3L3 RBM25 TRAPPC12 BPTF BMS1P1 NMNAT1 PCDHGA6 FBXO22 SLC25A16 ARL17B PLEKHA5 HERC2P8
BDP1 CEP89 CENATAC MAPKAPK5 PACRGL HLA-DQA1 ZC3H8 HERC2P5 ZNF774 RP11-44D5.1 AL354828.2 NADSYN1 TPRXL SPDYE5 P2RX7 NEK5 MYCBPAP PIGL CROCCP2 PCBD2 GTF2IRD2B BOD1L1 GPR155 PDE4C ING5
ESCO1 ANKDD1A DRAXIN ZNF500 GYG2P1 BCAS3 SPDYE3 ZNF385C LASP1NB FNBP4 GCC2 ZNF431 CYP1A2 RP11-153M7.3 CCDC57 LRRC37A2 RP11-286N22.8 BTBD19 ZNF621 HEMK1 TAF8 CFAP44 AC004813.1 CTD-2521M24.4 TRMT9B
